Phenotype: Abnormal renal artery morphology
Species: Homo sapiens
Database: Human Phenotype Ontology gene annotations
Description: Any structural abnormality of the renal artery.
Identifier: HP:0008776
Synonyms: Abnormal kidney artery; Abnormality of the renal artery
Parent terms: is a Abnormal abdominal aorta branch artery morphology; is a Abnormal intrarenal artery morphology
Child terms with annotated genes: Renal artery stenosis (26); Renal artery atherosclerosis (1); Renal artery aneurysm (2)

Genes with this phenotype in their diseases (1):
- ALG9 (ALG9 alpha-1,2-mannosyltransferase): ALG9-CDG (ORPHA:79328, occasional)

Further genes annotated to more specific terms (29):
KIF1B IL12B MLX JAG1 ABCG5 RET ABCC6 VAC14 APOB MLXIPL ELN PCSK9 YY1AP1 HLA-B VHL ENPP1 GEMIN4 NF1 STAT1 IFT140 FIG4 ADA2 POU3F4 MAX TMEM127
ABCG8 LDLRAP1 LDLR PNPLA2
